Organism: Bos taurus
Source: Gene Ontology annotations
Aspect: molecular function
Evidence codes: IBA biological aspect of ancestor; IEA electronic annotation; ISS sequence or structural similarity

Genes annotated directly (6):
- ABCD2 (ATP binding cassette subfamily D member 2): enables, IBA; IEA
- ABCD4 (ATP binding cassette subfamily D member 4): enables, IBA
- FABP4 (fatty acid binding protein 4, adipocyte): enables, IEA; ISS
- SLC27A1 (solute carrier family 27 member 1): enables, IBA; IEA
- SLC27A2 (solute carrier family 27 member 2): enables, IBA; IEA
- UCP2 (uncoupling protein 2): enables, ISS

Genes annotated directly: enables, IEA (5):
ABCD1, ABCD3, FABP5, MFSD2A, SLC2A1

GO term: long-chain fatty acid transmembrane transporter activity
Enables the transfer of a long-chain fatty acid from one side of a membrane to the other. A long-chain fatty acid has an aliphatic tail containing 13 to 22 carbons.
Identifier: GO:0005324
Parent terms: is a fatty acid transmembrane transporter activity
Child terms with annotated genes: oleate transmembrane transporter activity (1)
